# Supt5

Organism: Mus musculus
Source: miEAA, TransmiR Transcription factors precursor

microRNAs (224):
mmu-mir-7061, mmu-mir-7116, mmu-mir-7652, mmu-mir-1b, mmu-mir-6371, mmu-mir-1291, mmu-mir-6900, mmu-mir-7665, mmu-mir-5122, mmu-mir-8107, mmu-mir-6926, mmu-mir-1839, mmu-mir-7018, mmu-mir-7091, mmu-mir-1930, mmu-mir-6975, mmu-mir-6236, mmu-mir-98, mmu-mir-8118, mmu-mir-6928, mmu-mir-677, mmu-mir-3084-2, mmu-mir-5104b, mmu-mir-688, mmu-mir-5114,
mmu-mir-6899, mmu-mir-101a, mmu-mir-6902, mmu-mir-20a, mmu-mir-3473e, mmu-mir-6992, mmu-mir-6997, mmu-mir-7068, mmu-mir-130b, mmu-mir-3077, mmu-mir-7003, mmu-mir-7578, mmu-let-7g, mmu-mir-292b, mmu-mir-1956, mmu-mir-7650, mmu-mir-7067, mmu-mir-1927, mmu-mir-3091, mmu-mir-301b, mmu-mir-7653, mmu-mir-7036b, mmu-mir-686, mmu-mir-7070, mmu-mir-15b,
mmu-mir-7661, mmu-mir-5134, mmu-mir-491, mmu-mir-191, mmu-mir-6904, mmu-mir-484, mmu-mir-7026, mmu-mir-1893, mmu-mir-497b, mmu-mir-872, mmu-mir-6910, mmu-mir-12192, mmu-mir-207, mmu-mir-7053, mmu-mir-3062, mmu-mir-8108, mmu-mir-1942, mmu-mir-7002, mmu-mir-17, mmu-mir-6961, mmu-mir-6385, mmu-mir-5615-1, mmu-mir-7024, mmu-mir-1945, mmu-mir-151,
mmu-mir-18a, mmu-mir-5627, mmu-mir-425, mmu-mir-3084-1, mmu-mir-6930, mmu-mir-3618, mmu-mir-16-2, mmu-mir-6913, mmu-mir-7082, mmu-mir-6345, mmu-mir-30e, mmu-mir-7658, mmu-mir-1960, mmu-mir-6920, mmu-mir-3473g, mmu-mir-7021, mmu-mir-7038, mmu-mir-1933, mmu-mir-3535, mmu-mir-3058, mmu-mir-6399, mmu-mir-6952, mmu-mir-7015, mmu-mir-12191, mmu-mir-5121,
mmu-mir-6936, mmu-mir-5130, mmu-mir-8100, mmu-mir-6931, mmu-mir-103-2, mmu-mir-1894, mmu-mir-7027, mmu-mir-7079, mmu-mir-692-3, mmu-mir-3473d, mmu-mir-7090, mmu-mir-1981, mmu-mir-5113, mmu-mir-7654, mmu-mir-719, mmu-mir-5123, mmu-mir-7006, mmu-mir-1934, mmu-mir-12202, mmu-mir-7063, mmu-mir-6935, mmu-mir-695, mmu-mir-93, mmu-mir-8097, mmu-mir-1843b,
mmu-mir-12188, mmu-mir-7045, mmu-mir-8116, mmu-mir-8114, mmu-mir-210, mmu-mir-7080, mmu-mir-324, mmu-let-7f-2, mmu-mir-3082, mmu-mir-335, mmu-mir-19a, mmu-mir-7648, mmu-mir-1967, mmu-mir-6958, mmu-mir-3068, mmu-mir-19b-1, mmu-mir-142b, mmu-mir-92a-1, mmu-mir-761, mmu-mir-7647, mmu-mir-339, mmu-mir-664, mmu-mir-7670, mmu-mir-21a, mmu-mir-290b,
mmu-mir-7237, mmu-mir-423, mmu-mir-8092, mmu-mir-5125, mmu-mir-5131, mmu-mir-6897, mmu-mir-3473c, mmu-mir-7069, mmu-mir-350, mmu-mir-6984, mmu-mir-6945, mmu-mir-6516, mmu-mir-25, mmu-mir-7657, mmu-mir-706, mmu-mir-5618, mmu-mir-12197, mmu-mir-6965, mmu-mir-3066, mmu-mir-6994, mmu-mir-704, mmu-mir-219a-1, mmu-mir-8093, mmu-mir-1306, mmu-mir-155,
mmu-mir-3064, mmu-mir-101c, mmu-mir-106b, mmu-mir-8094, mmu-mir-7675, mmu-mir-7219, mmu-mir-6951, mmu-mir-6967-2, mmu-mir-7119, mmu-mir-186, mmu-mir-3061, mmu-mir-1949, mmu-mir-6999, mmu-mir-3067, mmu-mir-3113, mmu-mir-5623, mmu-mir-6996, mmu-mir-33, mmu-mir-6912, mmu-mir-7682, mmu-mir-7081, mmu-mir-7049, mmu-mir-6979, mmu-mir-7687, mmu-mir-5107,
mmu-mir-7029, mmu-mir-101b, mmu-mir-5622, mmu-mir-6968, mmu-mir-7674, mmu-mir-6898, mmu-mir-12185, mmu-mir-1947, mmu-mir-5133, mmu-mir-6986, mmu-mir-7a-1, mmu-mir-5620, mmu-mir-1892, mmu-mir-7666, mmu-mir-6967-1, mmu-mir-1898, mmu-mir-7089, mmu-mir-3063, mmu-mir-142a, mmu-mir-692-2, mmu-mir-5136, mmu-mir-30c-1, mmu-mir-1938, mmu-mir-320
